Organism: Homo sapiens
Source: ChEA3 tissue library, all tissues
Content: genes co-expressed with the factor in samples of this tissue

Co-expressed genes (300):
BPTF, RP11-193I22.2, NSRP1, HMGCR, SYNC, AC007256.5, RP11-1084J3.3, TCP1, DPP10, SPATA13, RHOT1P3, SENP8, KLF8, SEC61A2, PCNPP3, GNAQ, DBF4, TRIM13, CCDC83, PTPN2P1, KLHL3, RP1-179P9.3, HSPA8P11, RP11-51L5.7, DYNC1I1,
DHX8, USP45, UACA, RP13-210D15.8, EEF2K, STXBP4, DNAJC16, RP11-144C15.1, METTL15, SLC7A14, GOLGA8VP, TEX35, PPP4R4, RP11-758N13.3, MTMR7, CENPBD1P, AKT3, RP11-320P11.1, GABRA2, AKAP3, AC009120.3, DICER1, CIMIP6, TRNT1, PCDHGC4,
NSUN6, DLGAP5, HACD2, CFAP97, PCDHA14, NPM1P32, RP11-420K14.6, SLC2A11, FAM197Y7, ZNF507, COG3, PDZK1P1, PUM3, SBDS, MOB1B, SKP1, TCAF2, SYNGR4, DUSP19, ARRDC4, RP11-203I2.2, RP11-493E3.1, ZNF546, NECAB2, SOX6,
VWA5B2, ZNF891, TMEM60, LHFPL5, BICD1, LYPLAL1, TMEM9B, TMEM236, HNRNPA1P27, TIGD1, AC016716.1, EFCAB3, EIF4BP3, FAM110B, CCDC30, CCDC149, CFAP69, AKR1B15, CTTNBP2NL, WTAP, TUBGCP4, ZNF83, PROZ, MYL10, KIF21A,
RP11-385J1.3, HNRNPA1P53, MTND1P32, OPRM1, CCDC148, PHLPP2, PGBD2, RP11-43F13.1, CBR4, TMEM176B, SPATA6L, IQCF3, CHRM3, FBXO15, CCDC169, TM4SF4, ZNF587, RP11-51L5.5, SH3YL1, CCDC150, USP51, NFU1, ZNF829, CDIN1, TRAPPC2,
RUFY2, MAPK10, HTN1, CHRM5, SFXN5, ZNF37A, SNTG2, CPNE3, HMGCLL1, IGFL4, ATOSA, GCG, RRAGB, WDR89, LIN7C, EFCAB5, THUMPD1, USP8P1, ADAM32, RNF185, OLA1P3, FAM135A, MSANTD1, FGF13, RAD9B,
RP11-646I6.3, SRSF12, ASPA, KCNV1, ARL9, THTPA, KCNJ6, PGAP1, CYP46A1, INSL6, ZNF146, RP11-154P18.2, TPH2, AGO1, LINC02898, FAP, ATP6V1A, RP11-453N18.1, ZNF252P, CCDC122, MAPKAPK5, RP11-678L1.1, CD46, MICD, AL356053.1,
RP11-749H20.3, SRD5A1, DYNLT2, POLN, STK33, OR11A1, ASAH2B, ZNF257, RPAP2, ZNF471, SCART1, AL138479.3, OSBPL1A, LRRTM4, RBMXP1, TRAPPC3L, EPPIN, ARRDC3, POU5F2, FAM197Y3, RP1-76C18.1, LDHAL6CP, ANKRD46, C1QTNF9, AC008072.1,
RBBP4, LECT2, TIMM10B, BTD, AP1G1, AP002962.1, RASA4, YBX1P6, BNIP3P17, CAPN12, RO60, ZSCAN30, RP11-419L20.2, HYKK, POTEC, CPEB4, ZNF66, LRCH2, RP11-455G16.1, NPM1P10, INTU, AKR7L, SLC9A3P3, SCAI, PDCL3P4,
CAMKMT, SH3GLB1, ARMCX4, ARL17A, APC, SLC18A1, ZNF404, ZNF709, SPRYD7, TMC2, TMEM116, ASB4, KIR3DX1, ZBTB37, ZNF43, FAXC, RP11-571M6.15, FRK, SLC30A4, EYS, RP11-340E6.1, CTC-281F24.3, IFT25, CCDC7, RP1-303A1.1,
HSBP1L1, RP11-15G8.1, STAM, OCRL, FUT2BP, RGSL1, PPID, PTCHD4, IFT81, RP1-228P16.7, SLFN12L, RP11-420K14.3, TMEM178B, SHC4, NUDT9, RUFY3, WFDC11, C18orf32, SBNO1, ANKRD6, SGCE, ODF2L, AC013470.8, ZNF25, TLK1,
RP11-241F15.3, ZNF785, FER, RP11-74M13.4, SLC4A8, MARK1, NXNL2, UQCC4, TEX9, PPP4R3B, CTD-2666L21.1, BLOC1S3, HYCC2, VPS41, ZNF44, LCTL, SCGB2A1, SPTLC3, SPATA1, MBD5, PRELID3A, AC002429.5, SRSF6, AMN1, GTF2IRD2P1

Transcription factor: ZNF441 (zinc finger protein 441)
